Organism: Homo sapiens
Source: Harmonizome dataset TISSUES Text-mining Tissue Protein Expression Evidence Scores
Set type: tissue
Association: protein-tissue associations from automated text-mining of biomedical literature
Measurement: association by text-mining

Genes (133):
- TYR (tyrosinase)
- NLE1 (notchless homolog 1)
- MC1R (melanocortin 1 receptor)
- BANP (BTG3 associated nuclear protein)
- AMFR (autocrine motility factor receptor)
- CTSB (cathepsin B)
- PTRH2 (peptidyl-tRNA hydrolase 2)
- BLVRB (biliverdin reductase B)
- MSH4 (mutS homolog 4)
- MYO18A (myosin XVIIIA)
- FAM120B (family with sequence similarity 120 member B)
- BZW1 (basic leucine zipper and W2 domains 1)
- MITF (melanocyte inducing transcription factor)
- HPSE (heparanase)
- GPR143 (G protein-coupled receptor 143)
- MGAT3 (beta-1,4-mannosyl-glycoprotein 4-beta-N-acetylglucosaminyltransferase)
- PNMA6A (PNMA family member 6A)
- FN1 (fibronectin 1)
- ABI1 (abl interactor 1)
- LPO (lactoperoxidase)
- KIR2DL4 (killer cell immunoglobulin like receptor, two Ig domains and long cytoplasmic tail 4)
- TYRP1 (tyrosinase related protein 1)
- VASP (vasodilator stimulated phosphoprotein)
- PMEL (premelanosome protein)
- GPI (glucose-6-phosphate isomerase)
- LUM (lumican)
- HMGN1 (high mobility group nucleosome binding domain 1)
- KIFBP (kinesin family binding protein)
- HGF (hepatocyte growth factor)
- POMC (proopiomelanocortin)
- CFL1 (cofilin 1)
- CUX2 (cut like homeobox 2)
- PTK2 (protein tyrosine kinase 2)
- MET (MET proto-oncogene, receptor tyrosine kinase)
- GGT6 (gamma-glutamyltransferase 6)
- SMPD1 (sphingomyelin phosphodiesterase 1)
- GGTLC1 (gamma-glutamyltransferase light chain 1)
- MMP2 (matrix metallopeptidase 2)
- GDF3 (growth differentiation factor 3)
- GGT5 (gamma-glutamyltransferase 5)
- GGT7 (gamma-glutamyltransferase 7)
- IL2 (interleukin 2)
- GUSB (glucuronidase beta)
- CD44 (CD44 molecule (IN blood group))
- FSCN3 (fascin actin-bundling protein 3)
- WAS (WASP actin nucleation promoting factor)
- FSCN2 (fascin actin-bundling protein 2, retinal)
- BAIAP2 (BAR/IMD domain containing adaptor protein 2)
- CD4 (CD4 molecule)
- LGALS7B (galectin 7B)
- MMP9 (matrix metallopeptidase 9)
- CALR (calreticulin)
- ARG1 (arginase 1)
- SEBOX (SEBOX homeobox)
- TIMP2 (TIMP metallopeptidase inhibitor 2)
- RTN4R (reticulon 4 receptor)
- PCSK9 (proprotein convertase subtilisin/kexin type 9)
- STAB1 (stabilin 1)
- ADAM15 (ADAM metallopeptidase domain 15)
- HAL (histidine ammonia-lyase)
- VEGFA (vascular endothelial growth factor A)
- PLG (plasminogen)
- HDAC7 (histone deacetylase 7)
- ITGAM (integrin subunit alpha M)
- KRT75 (keratin 75)
- SHC2 (SHC adaptor protein 2)
- SCGB1D1 (secretoglobin family 1D member 1)
- TP53 (tumor protein p53)
- NEU3 (neuraminidase 3)
- LGALS3 (galectin 3)
- HRAS (HRas proto-oncogene, GTPase)
- MGAT5 (alpha-1,6-mannosylglycoprotein 6-beta-N-acetylglucosaminyltransferase)
- IRF9 (interferon regulatory factor 9)
- CCND1 (cyclin D1)
- ULK1 (unc-51 like autophagy activating kinase 1)
- MLYCD (malonyl-CoA decarboxylase)
- PLAU (plasminogen activator, urokinase)
- MYH7 (myosin heavy chain 7)
- ICOSLG (inducible T cell costimulator ligand)
- PCCA (propionyl-CoA carboxylase subunit alpha)
- ITGA4 (integrin subunit alpha 4)
- DCT (dopachrome tautomerase)
- HRG (histidine rich glycoprotein)
- CD86 (CD86 molecule)
- CD248 (CD248 molecule)
- HLA-B (major histocompatibility complex, class I, B)
- FSCN1 (fascin actin-bundling protein 1)
- LYVE1 (lymphatic vessel endothelial hyaluronan receptor 1)
- LIMK1 (LIM domain kinase 1)
- CCR2 (C-C motif chemokine receptor 2)
- DBN1 (drebrin 1)
- BTLA (B and T lymphocyte associated)
- AKT1 (AKT serine/threonine kinase 1)
- CXCL6 (C-X-C motif chemokine ligand 6)
- TIMP1 (TIMP metallopeptidase inhibitor 1)
- LGALS7 (galectin 7)
- TP53INP1 (tumor protein p53 inducible nuclear protein 1)
- SP1 (Sp1 transcription factor)
- PRB3 (proline rich protein BstNI subfamily 3)
- TPM1 (tropomyosin 1)
- MNT (MAX network transcriptional repressor)
- MX2 (MX dynamin like GTPase 2)
- SDC2 (syndecan 2)
- IFNAR1 (interferon alpha and beta receptor subunit 1)
- ODC1 (ornithine decarboxylase 1)
- KLRG1 (killer cell lectin like receptor G1)
- ACTG1 (actin gamma 1)
- MLANA (melan-A)
- STAT1 (signal transducer and activator of transcription 1)
- HGS (hepatocyte growth factor-regulated tyrosine kinase substrate)
- SELE (selectin E)
- POLDIP3 (DNA polymerase delta interacting protein 3)
- LMAN1 (lectin, mannose binding 1)
- NOG (noggin)
- IFNA2 (interferon alpha 2)
- ICAM1 (intercellular adhesion molecule 1)
- PLAT (plasminogen activator, tissue type)
- RHAG (Rh associated glycoprotein)
- BIRC5 (baculoviral IAP repeat containing 5)
- CTSH (cathepsin H)
- NPTXR (neuronal pentraxin receptor)
- TPMT (thiopurine S-methyltransferase)
- AP1M2 (adaptor related protein complex 1 subunit mu 2)
- NT5C (5', 3'-nucleotidase, cytosolic)
- BCL2L11 (BCL2 like 11)
- FOXP3 (forkhead box P3)
- THBS1 (thrombospondin 1)
- FLT1 (fms related receptor tyrosine kinase 1)
- AP2M1 (adaptor related protein complex 2 subunit mu 1)
- SPP1 (secreted phosphoprotein 1)
- IFNAR2 (interferon alpha and beta receptor subunit 2)
- VCAM1 (vascular cell adhesion molecule 1)
- SERPINA2 (serpin family A member 2 (gene/pseudogene))

Gene set: b16-f1 cell
Mouse skin melanoma cell line, established from C57BL/6J mouse strain. (BRENDA Tissue and Enzyme Source Ontology, BTO_0003853)
